Organism: Homo sapiens
Source: GenCC gene-disease validity submissions

Genes (1):
- GALE (UDP-galactose-4-epimerase): strong (autosomal recessive, Ambry Genetics); definitive (autosomal recessive, ClinGen) PMID:3948246 PMID:7305435; strong (autosomal recessive, Labcorp Genetics (formerly Invitae)) PMID:230350 PMID:9326324; definitive (autosomal recessive, G2P) PMID:9326324 PMID:9538513; 1 more

Disease: galactose epimerase deficiency
Identifier: MONDO:0009257
